Organism: Homo sapiens
Source: miEAA, GO Annotations indirect mature

microRNAs (378):
hsa-let-7a-2-3p, hsa-let-7a-5p, hsa-let-7c-3p, hsa-let-7e-5p, hsa-let-7g-3p, hsa-miR-1-3p, hsa-miR-101-3p, hsa-miR-10b-3p, hsa-miR-1179, hsa-miR-1197, hsa-miR-1205, hsa-miR-122-5p, hsa-miR-1224-3p, hsa-miR-1224-5p, hsa-miR-124-3p, hsa-miR-1246, hsa-miR-1247-3p, hsa-miR-1248, hsa-miR-1256, hsa-miR-1260a, hsa-miR-1260b, hsa-miR-1269a, hsa-miR-1269b, hsa-miR-128-3p, hsa-miR-1288-3p,
hsa-miR-1295b-3p, hsa-miR-1296-3p, hsa-miR-1301-3p, hsa-miR-1304-5p, hsa-miR-1306-5p, hsa-miR-130a-5p, hsa-miR-1321, hsa-miR-1343-3p, hsa-miR-138-2-3p, hsa-miR-143-3p, hsa-miR-144-3p, hsa-miR-145-3p, hsa-miR-145-5p, hsa-miR-146a-3p, hsa-miR-149-3p, hsa-miR-154-5p, hsa-miR-15a-3p, hsa-miR-15a-5p, hsa-miR-15b-5p, hsa-miR-16-5p, hsa-miR-1827, hsa-miR-188-3p, hsa-miR-18a-3p, hsa-miR-18a-5p, hsa-miR-190a-3p,
hsa-miR-1910-3p, hsa-miR-1914-3p, hsa-miR-192-5p, hsa-miR-193b-3p, hsa-miR-195-5p, hsa-miR-200b-3p, hsa-miR-200c-3p, hsa-miR-203a-3p, hsa-miR-203b-3p, hsa-miR-204-5p, hsa-miR-205-5p, hsa-miR-211-5p, hsa-miR-215-5p, hsa-miR-218-5p, hsa-miR-224-3p, hsa-miR-2276-5p, hsa-miR-23a-3p, hsa-miR-23b-3p, hsa-miR-23c, hsa-miR-24-3p, hsa-miR-2467-3p, hsa-miR-2467-5p, hsa-miR-25-3p, hsa-miR-26b-5p, hsa-miR-27a-3p,
hsa-miR-27a-5p, hsa-miR-27b-3p, hsa-miR-296-3p, hsa-miR-29b-2-5p, hsa-miR-3065-3p, hsa-miR-3074-5p, hsa-miR-30a-3p, hsa-miR-30a-5p, hsa-miR-30b-5p, hsa-miR-30c-5p, hsa-miR-30d-3p, hsa-miR-30d-5p, hsa-miR-30e-3p, hsa-miR-30e-5p, hsa-miR-31-3p, hsa-miR-3123, hsa-miR-3135b, hsa-miR-3150b-3p, hsa-miR-3153, hsa-miR-3156-3p, hsa-miR-3158-3p, hsa-miR-3160-3p, hsa-miR-3163, hsa-miR-3179, hsa-miR-3180-5p,
hsa-miR-3184-3p, hsa-miR-3184-5p, hsa-miR-3188, hsa-miR-3198, hsa-miR-32-5p, hsa-miR-320a-3p, hsa-miR-320e, hsa-miR-338-3p, hsa-miR-33a-3p, hsa-miR-340-5p, hsa-miR-342-5p, hsa-miR-3606-3p, hsa-miR-3612, hsa-miR-3613-3p, hsa-miR-3613-5p, hsa-miR-3620-3p, hsa-miR-3622a-5p, hsa-miR-363-3p, hsa-miR-3652, hsa-miR-3659, hsa-miR-3662, hsa-miR-3667-5p, hsa-miR-367-3p, hsa-miR-3691-3p, hsa-miR-370-3p,
hsa-miR-373-3p, hsa-miR-377-5p, hsa-miR-378a-3p, hsa-miR-378b, hsa-miR-378c, hsa-miR-378d, hsa-miR-378e, hsa-miR-378f, hsa-miR-378g, hsa-miR-378h, hsa-miR-378i, hsa-miR-3908, hsa-miR-3915, hsa-miR-3919, hsa-miR-3928-3p, hsa-miR-3937, hsa-miR-3941, hsa-miR-3975, hsa-miR-422a, hsa-miR-423-3p, hsa-miR-423-5p, hsa-miR-424-5p, hsa-miR-4257, hsa-miR-4263, hsa-miR-4270,
hsa-miR-4274, hsa-miR-4282, hsa-miR-4287, hsa-miR-429, hsa-miR-4297, hsa-miR-4301, hsa-miR-4309, hsa-miR-4310, hsa-miR-4316, hsa-miR-4322, hsa-miR-4325, hsa-miR-4423-3p, hsa-miR-4430, hsa-miR-4433b-3p, hsa-miR-4436b-3p, hsa-miR-4437, hsa-miR-4441, hsa-miR-4444, hsa-miR-4467, hsa-miR-4469, hsa-miR-4481, hsa-miR-4482-3p, hsa-miR-4487, hsa-miR-449c-3p, hsa-miR-450a-1-3p,
hsa-miR-4515, hsa-miR-4519, hsa-miR-4520-5p, hsa-miR-4524a-5p, hsa-miR-4524b-5p, hsa-miR-4529-5p, hsa-miR-4539, hsa-miR-455-3p, hsa-miR-4632-5p, hsa-miR-4645-5p, hsa-miR-4650-5p, hsa-miR-4651, hsa-miR-4654, hsa-miR-466, hsa-miR-4660, hsa-miR-4664-5p, hsa-miR-4668-3p, hsa-miR-4668-5p, hsa-miR-4671-5p, hsa-miR-4672, hsa-miR-4673, hsa-miR-4674, hsa-miR-4685-3p, hsa-miR-4689, hsa-miR-4698,
hsa-miR-4708-5p, hsa-miR-4709-3p, hsa-miR-4710, hsa-miR-4724-5p, hsa-miR-4727-3p, hsa-miR-4728-5p, hsa-miR-4738-5p, hsa-miR-4739, hsa-miR-4740-5p, hsa-miR-4745-5p, hsa-miR-4747-5p, hsa-miR-4753-5p, hsa-miR-4755-3p, hsa-miR-4756-5p, hsa-miR-4766-5p, hsa-miR-4767, hsa-miR-4769-5p, hsa-miR-4770, hsa-miR-4778-5p, hsa-miR-4781-5p, hsa-miR-4784, hsa-miR-4795-5p, hsa-miR-484, hsa-miR-485-5p, hsa-miR-490-3p,
hsa-miR-493-3p, hsa-miR-493-5p, hsa-miR-497-5p, hsa-miR-5004-5p, hsa-miR-5006-5p, hsa-miR-5008-3p, hsa-miR-5011-5p, hsa-miR-503-5p, hsa-miR-504-3p, hsa-miR-5047, hsa-miR-506-3p, hsa-miR-508-5p, hsa-miR-5089-5p, hsa-miR-5090, hsa-miR-511-3p, hsa-miR-513a-3p, hsa-miR-513c-3p, hsa-miR-5186, hsa-miR-5191, hsa-miR-5193, hsa-miR-5194, hsa-miR-5195-3p, hsa-miR-5196-3p, hsa-miR-5196-5p, hsa-miR-520d-5p,
hsa-miR-522-3p, hsa-miR-524-5p, hsa-miR-544b, hsa-miR-548c-3p, hsa-miR-548e-5p, hsa-miR-551b-5p, hsa-miR-558, hsa-miR-5581-5p, hsa-miR-5582-5p, hsa-miR-561-3p, hsa-miR-564, hsa-miR-577, hsa-miR-583, hsa-miR-587, hsa-miR-600, hsa-miR-604, hsa-miR-6072, hsa-miR-6077, hsa-miR-6079, hsa-miR-608, hsa-miR-6083, hsa-miR-6085, hsa-miR-6086, hsa-miR-6088, hsa-miR-610,
hsa-miR-6132, hsa-miR-615-3p, hsa-miR-636, hsa-miR-642a-5p, hsa-miR-645, hsa-miR-646, hsa-miR-647, hsa-miR-649, hsa-miR-6499-3p, hsa-miR-650, hsa-miR-6504-3p, hsa-miR-651-3p, hsa-miR-6511a-5p, hsa-miR-6511b-5p, hsa-miR-6512-3p, hsa-miR-6516-5p, hsa-miR-656-3p, hsa-miR-6720-5p, hsa-miR-6721-5p, hsa-miR-6733-5p, hsa-miR-6734-5p, hsa-miR-6735-5p, hsa-miR-6737-3p, hsa-miR-6737-5p, hsa-miR-6738-5p,
hsa-miR-6739-5p, hsa-miR-6742-3p, hsa-miR-6742-5p, hsa-miR-6747-3p, hsa-miR-6747-5p, hsa-miR-6749-3p, hsa-miR-6752-3p, hsa-miR-6752-5p, hsa-miR-6754-5p, hsa-miR-6756-5p, hsa-miR-6757-5p, hsa-miR-6762-3p, hsa-miR-6766-5p, hsa-miR-6768-5p, hsa-miR-6775-5p, hsa-miR-6778-3p, hsa-miR-6783-3p, hsa-miR-6785-5p, hsa-miR-6786-3p, hsa-miR-6791-3p, hsa-miR-6811-5p, hsa-miR-6812-5p, hsa-miR-6813-5p, hsa-miR-6819-5p, hsa-miR-6821-5p,
hsa-miR-6829-3p, hsa-miR-6832-3p, hsa-miR-6835-3p, hsa-miR-6836-3p, hsa-miR-6836-5p, hsa-miR-6838-5p, hsa-miR-6842-5p, hsa-miR-6849-3p, hsa-miR-6852-5p, hsa-miR-6853-5p, hsa-miR-6857-3p, hsa-miR-6858-5p, hsa-miR-6870-3p, hsa-miR-6873-5p, hsa-miR-6879-5p, hsa-miR-6882-3p, hsa-miR-6883-5p, hsa-miR-6884-5p, hsa-miR-6886-5p, hsa-miR-6889-3p, hsa-miR-6891-3p, hsa-miR-6892-3p, hsa-miR-6893-3p, hsa-miR-6894-5p, hsa-miR-7-5p,
hsa-miR-7110-5p, hsa-miR-7154-3p, hsa-miR-7156-3p, hsa-miR-7157-3p, hsa-miR-7157-5p, hsa-miR-7159-3p, hsa-miR-744-5p, hsa-miR-765, hsa-miR-766-3p, hsa-miR-766-5p, hsa-miR-7703, hsa-miR-7843-5p, hsa-miR-7855-5p, hsa-miR-8055, hsa-miR-8063, hsa-miR-8069, hsa-miR-8086, hsa-miR-8485, hsa-miR-877-3p, hsa-miR-885-3p, hsa-miR-889-3p, hsa-miR-9-5p, hsa-miR-92a-3p, hsa-miR-92b-3p, hsa-miR-93-5p,
hsa-miR-935, hsa-miR-939-3p, hsa-miR-98-5p

microRNA set: nuclear lamina (GO:0005652)
